Organism: Mus musculus
Source: Rat Genome Database disease ontology annotations
Evidence codes: IEP expression pattern; IMP mutant phenotype; ISO sequence orthology

Genes annotated directly (42):
- Ace (angiotensin I converting enzyme): treatment, ISO PMID:18223026
- Ace2 (angiotensin converting enzyme 2): treatment, IMP PMID:20507236; IMP PMID:22340266; ISO PMID:18223026
- Adra1a (adrenergic receptor, alpha 1a): ISO from CTD PMID:20668454
- Agt (angiotensinogen): ISO from CTD PMID:29353218
- Agtr1a (angiotensin II receptor, type 1a): ISO PMID:18252761
- Ahr (aryl-hydrocarbon receptor): ISO PMID:23887904
- Akt1 (Akt serine/threonine kinase 1): ISO from CTD PMID:39477182 | treatment, ISO PMID:18656339
- Axin2 (axin 2): ISO from CTD PMID:29394407
- Bax (BCL2-associated X protein): ameliorates, IEP PMID:25726944
- Bcl2 (B cell leukemia/lymphoma 2): ameliorates, IEP PMID:25726944
- Casp3 (caspase 3): ameliorates, IEP PMID:25726944
- Ctnnb1 (catenin beta 1): ISO from CTD PMID:29394407
- Cyp1a1 (cytochrome P450, family 1, subfamily a, polypeptide 1): ISO PMID:23887904
- Dstn (destrin): ISO from CTD PMID:29394407
- Fis1 (fission, mitochondrial 1): ISO from CTD PMID:20886221
- Gata4 (GATA binding protein 4): ISO from CTD PMID:29394407
- Gdf1 (growth differentiation factor 1): ameliorates, IMP PMID:25726944
- Gsn (gelsolin): ameliorates, IMP PMID:19246681
- Hand2 (heart and neural crest derivatives expressed 2): ISO from CTD PMID:29394407
- Hif1a (hypoxia inducible factor 1, alpha subunit): ISO PMID:23887904
- Kcnn4 (potassium intermediate/small conductance calcium-activated channel, subfamily N, member 4): ameliorates, IMP PMID:26160442
- Lep (leptin): ISO from CTD PMID:38906502
- Ltbp2 (latent transforming growth factor beta binding protein 2): IEP PMID:31364721
- Map3k5 (mitogen-activated protein kinase kinase kinase 5): IEP PMID:14665690; IMP PMID:14665690
- Mfn2 (mitofusin 2): ISO from CTD PMID:20886221
- Mir140 (microRNA 140): ameliorates, ISO PMID:28922712
- Myh6 (myosin, heavy polypeptide 6, cardiac muscle, alpha): ISO from CTD PMID:31078745
- Nfe2l2 (nuclear factor, erythroid derived 2, like 2): ISO from CTD PMID:29353218
- Nos1 (nitric oxide synthase 1, neuronal): ISO from CTD PMID:16344403
- Nppa (natriuretic peptide type A): ISO from CTD PMID:20886221 | ameliorates, IEP PMID:25726944
- Nppb (natriuretic peptide type B): ISO from CTD PMID:29394407 | ameliorates, IEP PMID:25726944
- Opa1 (OPA1, mitochondrial dynamin like GTPase): ISO from CTD PMID:20886221
- Rock2 (Rho-associated coiled-coil containing protein kinase 2): ISO from CTD PMID:29394407
- Sirt6 (sirtuin 6): ISO from CTD PMID:34713381
- Slc9a1 (solute carrier family 9 (sodium/hydrogen exchanger), member 1): ISO from CTD PMID:20886221
- Smad2 (SMAD family member 2): ISO from CTD PMID:16635409 | ameliorates, IEP PMID:25726944
- Smad3 (SMAD family member 3): ISO from CTD PMID:16635409 | ameliorates, IEP PMID:25726944
- Tbx20 (T-box 20): ISO from CTD PMID:29394407
- Tcf7l2 (transcription factor 7 like 2, T cell specific, HMG box): ISO from CTD PMID:29394407
- Tgfb1 (transforming growth factor, beta 1): ISO from CTD PMID:16635409
- Tnnt2 (troponin T2, cardiac): ISO PMID:23887904
- Vegfa (vascular endothelial growth factor A): ISO PMID:23887904

Disease: Ventricular Remodeling
The geometric and structural changes that the HEART VENTRICLES undergo, usually following MYOCARDIAL INFARCTION. It comprises expansion of the infarct and dilatation of the healthy ventricle segments. While most prevalent in the left ventricle, it can also occur in the right ventricle.
Identifier: DOID:9007174
Synonyms: Left Ventricle Remodeling; Left Ventricle Remodelings; Left Ventricular Remodeling; Left Ventricular Remodelings; Ventricle Remodeling; Ventricle Remodelings
Parent terms: is a Anatomical Pathological Conditions
